# secretory vesicle

Organism: Drosophila melanogaster
Source: FlyBase phenotype annotations (phenotypic class, or the anatomical structure affected)

Genes whose perturbation gives this phenotype (3):
- Vha68-1 (Vacuolar H[+] ATPase 68kD subunit 1): Vha68-1<1> (adult stage, somatic clone, increased number) PMID:29742016
- Yif1 (Yip1-interacting factor 1): Yif1<10-46> (somatic clone, wandering third instar larval stage) PMID:29769219
- Papss (PAPS synthetase): Papss<2> (decreased number, embryonic stage) PMID:40985336
